Organism: Homo sapiens
Source: Enrichr library Virus-Host PPI P-HIPSTer 2020
Set type: human proteins that interact, or are predicted to interact, with a virus or viral protein
Resource: http://phipster.org/

Genes (11):
- ATM (ATM serine/threonine kinase)
- CD8A (CD8 subunit alpha)
- GRB2 (growth factor receptor bound protein 2)
- HSPA5 (heat shock protein family A (Hsp70) member 5)
- MLH1 (mutL homolog 1)
- NAGK (N-acetylglucosamine kinase)
- SRC (SRC proto-oncogene, non-receptor tyrosine kinase)
- STAT1 (signal transducer and activator of transcription 1)
- STAT3 (signal transducer and activator of transcription 3)
- UBD (ubiquitin like modifier D)
- VCAM1 (vascular cell adhesion molecule 1)

Gene set: Human coronavirus HKU1 nsp9 (gene: orf1ab)
